Organism: Homo sapiens
Source: Probes & Drugs

Targets (5):
- GABRA1 (gamma-aminobutyric acid type A receptor subunit alpha1): biochemical pActivity 7.22
- GABRA2 (gamma-aminobutyric acid type A receptor subunit alpha2): biochemical pActivity 8.05
- GABRA3 (gamma-aminobutyric acid type A receptor subunit alpha3): biochemical pActivity 7.46
- GABRA5 (gamma-aminobutyric acid type A receptor subunit alpha5): biochemical pActivity 7.52
- GABRA6 (gamma-aminobutyric acid type A receptor subunit alpha6): biochemical pActivity 7.46

Compound: GABAZINE BROMIDE
